Organism: Dictyostelium discoideum
Source: Gene Ontology annotations
Aspect: cellular component
Evidence codes: IBA biological aspect of ancestor; IDA direct assay; IEA electronic annotation; ISS sequence or structural similarity; TAS traceable author statement

Genes annotated directly (19):
- capA-1 (cAMP-binding protein): located in, IDA (existence overlaps sorocarp development) PMID:3550809
- capA-2 (cAMP-binding protein): located in, IDA (existence overlaps sorocarp development) PMID:3550809
- carA-1 (G-protein-coupled receptor): is active in, IDA PMID:15507682
- carA-2 (G-protein-coupled receptor): is active in, IDA PMID:15507682
- csaA: located in, TAS PMID:15366765
- dscA-1 (discoidin I, A chain): is active in, IDA (existence overlaps cellular response to starvation) PMID:4517669; IBA
- dscA-2 (discoidin I, A chain): is active in, IDA (existence overlaps cellular response to starvation) PMID:4517669; IBA
- dscC-1 (discoidin I, C chain and B chain): is active in, IDA (existence overlaps cellular response to starvation) PMID:4517669; IBA
- dscC-2 (discoidin I, C chain and B chain): is active in, IDA (existence overlaps cellular response to starvation) PMID:4517669; IBA
- dscD-1 (discoidin I, D chain): is active in, IDA (existence overlaps cellular response to starvation) PMID:4517669; IBA
- dscD-2 (discoidin I, D chain): is active in, IDA (existence overlaps cellular response to starvation) PMID:4517669; IBA
- dtfA: located in, IDA PMID:9693138; IEA
- p80 (endosomal membrane protein): located in, IDA PMID:11865029
- phbB (hypothetical protein): located in, ISS
- pspA: is active in, IDA PMID:3902823; IDA PMID:8404891
- pspE (1I prespore protein): located in, TAS PMID:11286975
- sibA (integrin beta A-like protein): located in, IDA PMID:16699495
- sigB (peptidase M8, leishmanolysin family protein): located in, ISS PMID:14665466
- tgrC1 (IPT/TIG domain-containing protein): located in, IDA PMID:498273

Genes annotated directly: located in, IEA (5):
- csbA (contact site B protein)
- corA (WD-40 repeat-containing protein)
- csbB (contact site B protein)
- pde7 (cAMP phosphodiesterase)
- pdsA (cAMP phosphodiesterase)

Genes annotated directly: is active in, IBA (4):
DD7-1, DDB_G0274309, DDB_G0276051, DDB_G0280223

Shown not to apply (3):
- dscA-1 : located in, IDA PMID:6352713
- dscE (discoidin II): located in, IDA PMID:6352713
- dscA-2 : located in, IDA PMID:6352713

Further genes annotated to more specific terms (40):
- tgrH1 (IPT/TIG domain-containing protein)
- tgrO2 (immunoglobulin E-set domain-containing protein)
- tgrS1 (IPT/TIG domain-containing protein)
- DDB_G0281325 (hypothetical protein)
- cad2 (hypothetical protein)
- tgrB1 (IPT/TIG domain-containing protein)
- tgrI1 (IPT/TIG domain-containing protein)
- tgrO4 (immunoglobulin E-set domain-containing protein)
- tgrL1 (IPT/TIG domain-containing protein)
- cadA
- tgrA3 (immunoglobulin E-set domain-containing protein)
- tgrC4 (IPT/TIG domain-containing protein)
- DDB_G0284807 (EGF-like domain-containing protein)
- tgrA1 (immunoglobulin E-set domain-containing protein)
- tgrR2 (immunoglobulin E-set domain-containing protein)
- tgrK1 (immunoglobulin E-set domain-containing protein)
- cad3 (hypothetical protein)
- tgrO3 (immunoglobulin E-set domain-containing protein)
- tgrI3 (immunoglobulin E-set domain-containing protein)
- tgrO1 (immunoglobulin E-set domain-containing protein)
- tgrD1 (IPT/TIG domain-containing protein)
- tgrQ1 (IPT/TIG domain-containing protein)
- tgrG1 (immunoglobulin E-set domain-containing protein)
- ada (adenosine deaminase)
- tgrA2 (immunoglobulin E-set domain-containing protein)
- DDB_G0289747 (hypothetical protein)
- tgrK2 (immunoglobulin E-set domain-containing protein)
- tgrC5 (IPT/TIG domain-containing protein)
- tgrA5 (immunoglobulin E-set domain-containing protein)
- tgrI2 (IPT/TIG domain-containing protein)
- DDB_G0289561 (hypothetical protein)
- tgrC3 (IPT/TIG domain-containing protein)
- DDB_G0278393 (immunoglobulin E-set domain-containing protein)
- tgrA4 (immunoglobulin E-set domain-containing protein)
- dhkA (HisK family protein kinase)
- tgrR1 (immunoglobulin E-set domain-containing protein)
- 5NT (hypothetical protein)
- gmsA (hypothetical protein)
- tgrC2 (IPT/TIG domain-containing protein)
- tgrP1 (immunoglobulin E-set domain-containing protein)

GO term: cell surface
The external part of the cell wall and/or plasma membrane.
Identifier: GO:0009986
Synonyms: cell associated; cell bound
Parent terms: is a cellular anatomical structure
Child terms with annotated genes: external side of plasma membrane (42)
